GO term: early viral transcription
Species: Mus musculus
Database: Gene Ontology annotations
Description: The first phase of viral transcription that occurs after entry of the virus into the host cell, but prior to viral genome replication. It involves the transcription of genes for non-structural proteins, and for lytic viruses, the early gene products are involved in establishing control over the host cell.
Identifier: GO:0019085
Parent terms: is a viral transcription
Aspect: biological process
Evidence codes: IEA electronic annotation; ISO sequence orthology

Genes annotated directly (2):
- Ccnt2 (cyclin T2): involved in, IEA; ISO
- Mon1b (MON1 homolog B, secretory traffciking associated): involved in, IEA; ISO
